# inositol hexakisphosphate 4-phosphatase activity

Organism: Gallus gallus
Source: Gene Ontology annotations
Aspect: molecular function
Evidence codes: IEA electronic annotation; ISS sequence or structural similarity

Catalysis of the reaction: myo-inositol hexakisphosphate + H2O = 1-myo-inositol 1,2,3,4,5-pentakisphosphate + phosphate.

Genes annotated directly (1):
- MINPP1 (multiple inositol-polyphosphate phosphatase 1): enables, ISS; IEA

Identifier: GO:0008707
Synonyms: 4-phytase activity; 6-phytase activity
Parent terms: is a inositol hexakisphosphate phosphatase activity
